Relations of Homo sapiens GLUD2 in MSigDB transcription factor motif sets, through Pathway Commons

GLUD2 has its expression controlled by FOXO4.